# double-stranded DNA 5'-3' DNA exonuclease activity

Organism: Candida parapsilosis CDC317
Source: Gene Ontology annotations
Aspect: molecular function
Evidence codes: IEA electronic annotation

Catalysis of the sequential cleavage of mononucleotides from a free 5' terminus of a double-stranded DNA molecule.

Genes annotated directly (1):
- CPAR2_204230 (multifunctional nuclease): enables, IEA

Identifier: GO:0051908
Synonyms: double-stranded DNA 5'-3' exodeoxyribonuclease activity
Parent terms: is a double-stranded DNA exodeoxyribonuclease activity; is a 5'-3' DNA exonuclease activity
